P-type monovalent copper transporter activity
Arabidopsis thaliana, Gene Ontology annotations

Enables the transfer of a solute or solutes from one side of a membrane to the other according to the reaction: ATP + H2O + Cu+(in) = ADP + phosphate + Cu+(out).

Identifier: GO:0140581
Parent terms: is a copper ion transmembrane transporter activity; is a P-type ion transporter activity; is a ATPase-coupled monoatomic cation transmembrane transporter activity
Aspect: molecular function
Evidence codes: IBA biological aspect of ancestor; IEA electronic annotation

Genes annotated directly (4):
- RAN1 (copper-exporting ATPase / responsive-to-antagonist 1 / copper-transporting ATPase (RAN1)): enables, IEA; IBA
- PAA2: enables, IBA
- HMA5 (heavy metal atpase 5): enables, IEA
- PAA1: enables, IEA; IBA
